# COPS7B

Organism: Homo sapiens
Source: Enrichr library BioPlex 2017
Set type: proteins that physically interact with the named protein or belong to its complex
Resource: http://bioplex.hms.harvard.edu/

Genes (37):
APBB3 APPBP2 ASPM BTBD1 COPS2 COPS3 COPS4 COPS5 COPS6 COPS7A COPS8 CUL3 CUL4A CUL4B DCAF11 DCAF4 DDB2 DENR DET1 DST FBXO17 FBXO7 FEM1B GPS1 HECTD3
JUNB KLHL10 KNSTRN PCMT1 SPAG5 SUN2 SYCE3 TSLIG3A UBB UBE2M UBE3A ZZEF1
